# antigen processing and presentation, exogenous lipid antigen via mhc class ib

Organism: Homo sapiens
Source: Harmonizome dataset GO Biological Process Annotations
Set type: biological process
Association: gene-biological process associations from curated gene annotations
Measurement: association by literature curation

The process in which an antigen-presenting cell expresses lipid antigen of exogenous origin in association with an MHC class Ib protein complex on its cell surface. Class Ib here refers to non-classical class I molecules, such as those of the CD1 family. (Gene Ontology, GO_0048007)

Genes (7):
- CD1A (CD1a molecule)
- CD1B (CD1b molecule)
- CD1C (CD1c molecule)
- AP3D1 (adaptor related protein complex 3 subunit delta 1)
- AP3B1 (adaptor related protein complex 3 subunit beta 1)
- CD1E (CD1e molecule)
- CD1D (CD1d molecule)

Link: http://amigo.geneontology.org/amigo/term/GO:0048007
